SUMO-specific endopeptidase activity
Caenorhabditis elegans, Gene Ontology annotations

Catalysis of the hydrolysis of peptide bonds between an alpha-carboxyl group and an alpha-amino group within the small conjugating protein SUMO.

Identifier: GO:0070139
Parent terms: is a ubiquitin-like protein-specific endopeptidase activity
Aspect: molecular function
Evidence codes: IBA biological aspect of ancestor

Genes annotated directly (1):
- ulp-4 (Ubiquitin-like protease 4): enables, IBA
